gubernaculum of male
Mus musculus, Alliance of Genome Resources curated wild-type expression

Identifier: EMAPA:19089
Parent terms: is a male associated reproductive structure
Aspect: anatomical structure

Genes expressed here (8):
- Csk (c-src tyrosine kinase): (TS24, immunohistochemistry) PMID:15254900
- Pdgfra (platelet derived growth factor receptor, alpha polypeptide): (TS24, immunohistochemistry) PMID:15254900
- Rxfp2 (relaxin/insulin-like family peptide receptor 2): (TS28, RT-PCR) PMID:11353515; (TS22, RNA in situ) PMID:31748609
- Flt3 (FMS-like tyrosine kinase 3): (TS25, RT-PCR) PMID:15254900; (TS23, RT-PCR) PMID:15254900
- Hoxa10 (homeobox A10): (TS23, RNA in situ) PMID:7700356
- Fry (FRY microtubule binding protein): (TS28, RT-PCR) PMID:11353515
- Ar (androgen receptor): (TS26, immunohistochemistry) PMID:11735006
- Jak1 (Janus kinase 1): (TS24, immunohistochemistry) PMID:15254900
